Angioid Streaks
Homo sapiens, DisGeNET, all sources

UMLS: C0002982
Class: Disease or Syndrome

Score 0.1 to 0.3 (10):
ABCC6 TNFRSF11B ENPP1 AKT1 GALNT3 GGCX PIK3CA PTEN XYLT1 XYLT2

Score below 0.1, mostly text-mined (3):
- PLXNA2 (plexin A2)
- VEGFA (vascular endothelial growth factor A)
- CDAN1 (codanin 1)
